NITROXOLINE
Homo sapiens, Harmonizome dataset DGIdb Drug Targets 2026

Link: https://dgidb.org/results?searchType=drug&searchTerms=NITROXOLINE
Set type: drug
Association: protein-drug associations by data aggregation and curation
Measurement: association by data aggregation

Genes (14):
METAP2, NR2E3, CASP6, PPARD, HTT, HSP90AA1, SMAD3, BAZ2B, IDH1, KDM4A, GMNN, VDR, NFE2L2, AR
